microRNA set: Rho GDP-dissociation inhibitor activity (GO:0005094)
Species: Mus musculus
Database: miEAA, GO Annotations indirect mature

microRNAs (4):
- mmu-miR-15a-5p
- mmu-miR-324-3p
- mmu-miR-7b-5p
- mmu-miR-9-5p
